Organism: Bos taurus
Source: Gene Ontology annotations
Aspect: molecular function
Evidence codes: IBA biological aspect of ancestor; IDA direct assay; IEA electronic annotation; ISS sequence or structural similarity

Genes annotated directly (4):
- ANXA1 (annexin A1): enables, IEA; IBA; ISS
- ANXA6 (annexin A6): enables, IDA PMID:1423665; IEA; IBA
- PLA2G4A (phospholipase A2 group IVA): enables, ISS; IBA
- RPH3A (rabphilin 3A): enables, ISS

Genes annotated directly: enables, IBA (10):
- PLA2G4B (phospholipase A2, group IVB (cytosolic))
- PLA2G4D (phospholipase A2 group IVD)
- PLA2G4F (phospholipase A2 group IVF)
- SYT1 (synaptotagmin 1)
- SYT10 (synaptotagmin 10)
- SYT12 (synaptotagmin 12)
- SYT15B
- SYT17 (synaptotagmin 17)
- SYT3 (synaptotagmin 3)
- SYT8 (synaptotagmin 8)

Genes annotated directly: enables, IEA; IBA (14):
ANXA8L1 CPNE5 CPNE2 ANXA4 ANXA11 CPNE7 CPNE6 CPNE1 ANXA5 ANXA9 ANXA7 ANXA2 ANXA3 ANXA10

Genes annotated directly: enables, IEA (9):
- DYSF (dysferlin)
- SYT7 (synaptotagmin 7)
- CPNE8 (copine 8)
- C2CD5 (C2 calcium dependent domain containing 5)
- A0AAA9THP8
- CPNE9 (copine family member 9)
- CPNE3 (copine 3)
- A0AAA9U0R7
- CPNE4 (copine 4)

GO term: calcium-dependent phospholipid binding
Binding to a phospholipid, a class of lipids containing phosphoric acid as a mono- or diester, in the presence of calcium.
Identifier: GO:0005544
Parent terms: is a phospholipid binding
